Organism: Xenopus laevis
Source: Gene Ontology annotations
Aspect: molecular function
Evidence codes: IEA electronic annotation

Genes annotated directly (3):
- cnga1.L (cyclic nucleotide gated channel alpha 1 L homeolog): enables, IEA
- cnga2.L (cyclic nucleotide gated channel alpha 2 L homeolog): enables, IEA
- cnga3.L (cyclic nucleotide gated channel alpha 3 L homeolog): enables, IEA

GO term: intracellularly cyclic nucleotide-activated monoatomic cation channel activity
Enables the transmembrane transfer of a monoatomic cation by a channel that opens when intracellular cyclic nucleotide has been bound by the channel complex or one of its constituent parts.
Identifier: GO:0005221
Synonyms: intracellular cyclic nucleotide activated monoatomic cation channel activity; intracellular cyclic nucleotide-activated monoatomic cation channel activity
Parent terms: is a intracellularly ligand-gated monoatomic ion channel activity; is a cyclic nucleotide-activated monoatomic ion channel activity; is a ligand-gated monoatomic cation channel activity
